Organism: Homo sapiens
Source: CellMarker 2.0
Tissue: Lung
Condition: normal

Marker genes (7):
- ACKR1 (atypical chemokine receptor 1 (Duffy blood group)): experiment (PMID 34030460)
- CLEC14A (C-type lectin domain containing 14A): experiment (PMID 34030460)
- CLEC1A (C-type lectin domain family 1 member A): experiment (PMID 34030460)
- ENG (endoglin): experiment (PMID 34030460)
- ESAM (endothelial cell adhesion molecule): experiment (PMID 34030460)
- ITM2A (integral membrane protein 2A): experiment (PMID 34030460)
- PCDH17 (protocadherin 17): experiment (PMID 34030460)

Cell type: Panvascular cell, Lung
Papers: Integrated Single-Cell Atlas of Endothelial Cells of the Human Lung. Circulation 2021 (PMID 34030460)
